# Ep300 (E1A binding protein p300) (part 3 of 5)

Organism: Mus musculus
Source: TFLink, small- and large-scale evidence

Targets, continued:
Hyou1, Hypk, I0C0044D17Rik, Iah1, Iapp, Iars1, Iars2, Iba57, Ibtk, Ica1, Ica1l, Icam1, Icam2, Icam4, Icam5, Ice1, Ice2, Icmt, Icos, Icosl, Id1, Id2, Id3, Id4, Ide,
Idh1, Idh2, Idh3a, Idh3b, Idh3g, Idi1, Idnk, Ido1, Ido2, Ids, Idua, Ier2, Ier3, Ier3ip1, Ier5, Ier5l, Iffo1, Iffo2, Ifi202b, Ifi203, Ifi204, Ifi205, Ifi206, Ifi207, Ifi208,
Ifi209, Ifi211, Ifi213, Ifi214, Ifi27, Ifi27l2a, Ifi27l2b, Ifi30, Ifi35, Ifi44, Ifi47, Ifih1, Ifit1, Ifit1bl1, Ifit1bl2, Ifit2, Ifit3, Ifit3b, Ifitm1, Ifitm10, Ifitm2, Ifitm3, Ifitm5, Ifitm6, Ifitm7,
Ifna14, Ifnar1, Ifnar2, Ifnb1, Ifng, Ifngr1, Ifngr2, Ifnlr1, Ifrd1, Ifrd2, Ift122, Ift140, Ift172, Ift20, Ift22, Ift25, Ift27, Ift38, Ift43, Ift46, Ift52, Ift54, Ift56, Ift57, Ift70a1,
Ift70a2, Ift70b, Ift74, Ift80, Ift81, Ift88, Iftap, Igbp1, Igdcc3, Igf1, Igf1r, Igf2, Igf2bp1, Igf2bp2, Igf2bp3, Igf2r, Igfals, Igfbp1, Igfbp2, Igfbp3, Igfbp4, Igfbp5, Igfbp6, Igfbp7, Igfbpl1,
Igflr1, Ighg2b, Ighj1, Ighj2, Ighmbp2, Ighv1-12, Ighv1-13, Ighv1-15, Ighv1-5, Ighv1-52, Ighv1-58, Ighv1-64, Ighv1-66, Ighv1-67, Ighv1-69, Ighv1-7, Ighv1-74, Ighv1-76, Ighv12-3, Ighv2-6, Ighv5-2, Ighv5-9, Ighv8-2, Ighv8-5, Ighv8-6,
Ighv8-8, Ighv9-4, Igkc, Igkj1, Igkj2, Igkj3, Igkj5, Igkv1-117, Igkv1-35, Igkv10-95, Igkv10-96, Igkv11-125, Igkv14-111, Igkv14-126, Igkv14-130, Igkv15-103, Igkv19-93, Igkv2-109, Igkv2-112, Igkv2-137, Igkv3-4, Igkv9-123, Iglj3, Iglj3p, Igll1,
Iglon5, Iglv3, Igsf1, Igsf10, Igsf11, Igsf23, Igsf3, Igsf5, Igsf6, Igsf8, Igsf9, Igsf9b, Igtp, Ihh, Iigp1c, Ik, Ikbip, Ikbkb, Ikbke, Ikbkg, Ikzf2, Ikzf3, Ikzf4, Ikzf5, Il10,
Il10ra, Il10rb, Il11ra1, Il12a, Il12b, Il12rb1, Il12rb2, Il13ra1, Il15, Il15ra, Il16, Il17c, Il17d, Il17f, Il17ra, Il17rb, Il17rc, Il17rd, Il17re, Il18rap, Il1a, Il1b, Il1f9, Il1r1, Il1r2,
Il1rap, Il1rapl2, Il1rl1, Il1rl2, Il1rn, Il20ra, Il20rb, Il21, Il21r, Il22ra1, Il23a, Il24, Il27, Il27ra, Il2ra, Il2rb, Il2rg, Il31, Il31ra, Il33, Il34, Il3ra, Il4, Il4i1, Il4ra,
Il5ra, Il6, Il6ra, Il6st, Il7, Il7r, Il9r, Ildr1, Ildr2, Ilf2, Ilf3, Ilk, Ilkap, Ilrun, Immp1l, Immp2l, Immt, Imp3, Imp4, Impa1, Impa2, Impact, Impdh1, Impdh2, Ina,
Inafm1, Inafm2, Inava, Inca1, Incenp, Inf2, Ing1, Ing2, Ing3, Ing4, Ing5, Inha, Inhbb, Inhbc, Inhbe, Inhca, Inip, Inka1, Inka2, Inmt, Ino80, Ino80b, Ino80c, Ino80d, Ino80e,
Inpp1, Inpp4a, Inpp4b, Inpp5a, Inpp5b, Inpp5d, Inpp5e, Inpp5f, Inpp5j, Inpp5k, Inppl1, Ins1, Ins2, Insc, Insig1, Insig2, Insl6, Insm1, Insr, Insrr, Insyn1, Insyn2a, Insyn2b, Ints1, Ints10,
Ints11, Ints12, Ints13, Ints14, Ints2, Ints3, Ints4, Ints5, Ints6, Ints6l, Ints7, Ints8, Ints9, Intu, Invs, Ip6k1, Ip6k2, Ip6k3, Ipcef1, Ipmk, Ipo11, Ipo13, Ipo4, Ipo5, Ipo7,
Ipo8, Ipo9, Ipp, Ippk, Iqank1, Iqcb1, Iqcc, Iqce, Iqcf1, Iqcf5, Iqcg, Iqch, Iqck, Iqgap1, Iqgap2, Iqgap3, Iqsec1, Iqsec2, Iqsec3, Iqub, Irag1, Irag2, Irak1, Irak1bp1, Irak2,
Irak3, Irak4, Ireb2, Irf1, Irf2, Irf2bp1, Irf2bp2, Irf2bpl, Irf3, Irf4, Irf5, Irf6, Irf7, Irf8, Irf9, Irgm1, Irgm2, Irgq, Irs1, Irs2, Irx1, Irx2, Irx3, Irx4, Irx5,
Irx6, Isca1, Isca2, Iscu, Isg15, Isg20, Isg20l2, Isl1, Isl2, Islr2, Ism1, Ism2, Isoc1, Isoc2a, Isoc2b, Ist1, Isx, Isy1, Isyna1, Itch, Itfg1, Itfg2, Itga1, Itga10, Itga11,
Itga2, Itga2b, Itga3, Itga4, Itga5, Itga6, Itga8, Itga9, Itgad, Itgal, Itgam, Itgav, Itgax, Itgb1, Itgb1bp1, Itgb1bp2, Itgb2, Itgb2l, Itgb3, Itgb3bp, Itgb4, Itgb5, Itgb6, Itgb7, Itgb8,
Itgbl1, Itih1, Itih2, Itih3, Itih5, Itk, Itln1, Itm2a, Itm2b, Itm2c, Itpa, Itpk1, Itpka, Itpkb, Itpkc, Itpr1, Itpr2, Itpr3, Itprid2, Itprip, Itpripl1, Itpripl2, Itsn1, Itsn2, Ivd,
Ivns1abp, Iws1, Izumo1, Izumo1r, Izumo2, Izumo4, Jade1, Jade2, Jade3, Jag1, Jag2, Jagn1, Jak1, Jak2, Jak3, Jakmip1, Jakmip2, Jam2, Jam3, Jaml, Jarid2, Jazf1, Jcad, Jdp2, Jhy,
Jkamp, Jmjd1c, Jmjd4, Jmjd6, Jmjd7, Jmjd8, Jmy, Josd1, Josd2, Jph1, Jph2, Jph3, Jph4, Jpt1, Jpt2, Jrk, Jrkl, Jsrp1, Jtb, Jun, Junb, Jup, Kalrn, Kank1, Kank2,
Kank3, Kank4, Kansl1, Kansl1l, Kansl2, Kansl3, Kars1, Kash5, Kat14, Kat2a, Kat2b, Kat5, Kat6a, Kat6b, Kat7, Kat8, Katna1, Katnal1, Katnal2, Katnb1, Katnbl1, Katnip, Kazald1, Kazn, Kbtbd11,
Kbtbd12, Kbtbd13, Kbtbd2, Kbtbd3, Kbtbd4, Kbtbd6, Kbtbd7, Kbtbd8, Kcmf1, Kcna1, Kcna10, Kcna2, Kcna3, Kcna4, Kcna6, Kcna7, Kcnab1, Kcnab2, Kcnab3, Kcnb1, Kcnb2, Kcnc1, Kcnc2, Kcnc3, Kcnc4,
Kcnd1, Kcnd2, Kcnd3, Kcne1, Kcne3, Kcne4, Kcng1, Kcng2, Kcng3, Kcng4, Kcnh1, Kcnh2, Kcnh3, Kcnh4, Kcnh5, Kcnh6, Kcnh7, Kcnh8, Kcnip1, Kcnip2, Kcnip3, Kcnip4, Kcnj10, Kcnj11, Kcnj12,
Kcnj15, Kcnj16, Kcnj2, Kcnj3, Kcnj4, Kcnj5, Kcnj6, Kcnj8, Kcnj9, Kcnk10, Kcnk12, Kcnk13, Kcnk16, Kcnk2, Kcnk3, Kcnk4, Kcnk5, Kcnk6, Kcnk7, Kcnk9, Kcnma1, Kcnmb1, Kcnmb3, Kcnmb4, Kcnn1,
Kcnn2, Kcnn3, Kcnn4, Kcnq1, Kcnq2, Kcnq3, Kcnq4, Kcnq5, Kcns1, Kcns2, Kcns3, Kcnt1, Kcnt2, Kcnu1, Kcnv1, Kcp, Kctd1, Kctd10, Kctd11, Kctd12, Kctd12b, Kctd13, Kctd14, Kctd15, Kctd17,
Kctd18, Kctd19, Kctd2, Kctd20, Kctd21, Kctd3, Kctd4, Kctd5, Kctd6, Kctd7, Kctd8, Kctd9, Kdelr1, Kdelr2, Kdelr3, Kdf1, Kdg4, Kdm1a, Kdm1b, Kdm2b, Kdm3a, Kdm3b, Kdm4a, Kdm4b, Kdm4c,
Kdm4d, Kdm5a, Kdm5b, Kdm5c, Kdm5d, Kdm6a, Kdm6b, Kdm7a, Kdm8, Kdr, Kdsr, Keap1, Kel, Khdc3, Khdc4, Khdrbs1, Khdrbs2, Khdrbs3, Khk, Khnyn, Khsrp, Kiaa0100, Kiaa0895, Kiaa1522, Kidins220,
Kif11, Kif12, Kif13a, Kif13b, Kif14, Kif15, Kif16b, Kif17, Kif18a, Kif18b, Kif19a, Kif1a, Kif1b, Kif1c, Kif20a, Kif20b, Kif21a, Kif21b, Kif22, Kif23, Kif24, Kif26a, Kif26b, Kif2a, Kif2c,
Kif3a, Kif3b, Kif3c, Kif4, Kif5b, Kif5c, Kif6, Kif7, Kif9, Kifap3, Kifbp, Kifc1, Kifc2, Kifc3, Kifc5b, Kin, Kirrel1, Kirrel2, Kirrel3, Kiss1, Kiss1r, Kit, Kitl, Kiz, Kl,
Klb, Klc1, Klc2, Klc3, Klc4, Klf10, Klf11, Klf13, Klf14, Klf15, Klf16, Klf2, Klf3, Klf4, Klf5, Klf7, Klf8, Klf9, Klhdc1, Klhdc10, Klhdc2, Klhdc3, Klhdc4, Klhdc7a, Klhdc8a,
Klhdc8b, Klhdc9, Klhl1, Klhl10, Klhl11, Klhl12, Klhl13, Klhl14, Klhl15, Klhl17, Klhl18, Klhl2, Klhl20, Klhl21, Klhl22, Klhl23, Klhl24, Klhl25, Klhl26, Klhl28, Klhl3, Klhl31, Klhl32, Klhl33, Klhl34,
Klhl35, Klhl36, Klhl38, Klhl4, Klhl40, Klhl42, Klhl5, Klhl6, Klhl7, Klhl8, Klhl9, Klk1, Klk11, Klk1b1, Klk1b11, Klk1b16, Klk1b22, Klk1b4, Klk8, Klra1, Klra17, Klra2, Klra3, Klra5, Klrb1a,
Klrb1b, Klrb1c, Klrb1f, Klrd1, Klre1, Klrg2, Klri1, Klri2, Klrk1, Kmo, Kmt2a, Kmt2b, Kmt2d, Kmt2e, Kmt5a, Kmt5b, Kmt5c, Kndc1, Kng2, Knl1, Knop1, Knstrn, Kntc1, Kpna1, Kpna2,
Kpna3, Kpna4, Kpna6, Kpna7, Kpnb1, Kptn, Krabd3, Kras, Krcc1, Kremen1, Kremen2, Kri1, Krit1, Krr1, Krt13, Krt14, Krt17, Krt18, Krt19, Krt20, Krt222, Krt23, Krt32, Krt36, Krt4,
Krt42, Krt5, Krt7, Krt75, Krt76, Krt8, Krt80, Krt87, Krt88, Krt9, Krtap1-3, Krtap1-5, Krtap10-25, Krtap10-33, Krtap12-21, Krtap15-1, Krtap17-1, Krtap28-13, Krtap29-1, Krtap3-2, Krtap4-25, Krtap4-7, Krtap4-9, Krtap5-21, Krtap7-1,
Krtcap2, Krtcap3, Krtdap, Ksr1, Ksr2, Kti12, Ktn1, Kxd1, Ky, Kyat1, Kyat3, Kynu, L1cam, L1td1, L2hgdh, L3hypdh, L3mbtl1, L3mbtl2, L3mbtl3, L3mbtl4, Lacc1, Lactb, Lactb2, Lad1, Lag3,
Lage3, Lair1, Lalba, Lama1, Lama2, Lama3, Lama4, Lama5, Lamb1, Lamb2, Lamb3, Lamc1, Lamc2, Lamc3, Lamp1, Lamp2, Lamp5, Lamtor1, Lamtor2, Lamtor3, Lamtor4, Lamtor5, Lancl1, Lancl2, Lancl3,
Lao1, Lap3, Laptm4a, Laptm4b, Laptm5, Large1, Large2, Larp1, Larp1b, Larp4, Larp4b, Larp7, Lars1, Lars2, Las1l, Lasp1, Lat, Lat2, Lats1, Lats2, Lax1, Layn, Lbh, Lbhd1, Lbhd2,
Lbp, Lbr, Lbx1, Lbx2, Lca5, Lca5l, Lck, Lclat1, Lcmt1, Lcmt2, Lcn2, Lcn5, Lcn6, Lcor, Lcorl, Lcp1, Lcp2, Lctl, Ldaf1, Ldah, Ldb1, Ldb2, Ldb3, Ldha, Ldhal6b,
Ldhb, Ldhd, Ldlr, Ldlrad3, Ldlrad4, Ldlrap1, Ldoc1, Lect2, Lef1, Lefty1, Lefty2, Leg1, Lekr1, Lemd1, Lemd2, Lemd3, Leng1, Leng8, Leng9, Leo1, Lep, Leprot, Leprotl1, Letm1, Letm2,
Letmd1, Lfng, Lgals1, Lgals12, Lgals2, Lgals3, Lgals3bp, Lgals7, Lgals8, Lgals9, Lgalsl, Lgi1, Lgi2, Lgi3, Lgi4, Lgmn, Lgr4, Lgr5, Lgr6, Lhfpl2, Lhfpl3, Lhfpl4, Lhfpl5, Lhfpl6, Lhfpl7,
Lhpp, Lhx1, Lhx2, Lhx3, Lhx4, Lhx5, Lhx6, Lhx9, Lias, Liat1, Lif, Lifr, Lig1, Lig3, Lig4, Lilra6, Lilrb4a, Lilrb4b, Lima1, Limch1, Limd1, Limd2, Lime1, Limk1, Limk2,
Lims1, Lims2, Lin28a, Lin28b, Lin37, Lin52, Lin54, Lin7a, Lin7b, Lin7c, Lin9, Lingo1, Lingo2, Lingo3, Lins1, Lipa, Lipc, Lipe, Lipg, Liph, Lipn, Lipt1, Lipt2, Litaf, Lix1,
Lix1l, Llgl1, Llgl2, Llph, Lman1, Lman2, Lman2l, Lmbr1, Lmbr1l, Lmbrd1, Lmbrd2, Lmcd1, Lmf1, Lmf2, Lmln, Lmna, Lmnb1, Lmnb2, Lmntd1, Lmntd2, Lmo2, Lmo3, Lmo4, Lmo7, Lmod2,
Lmod3, Lmtk2, Lmtk3, Lmx1a, Lnpep, Lnpk, Lnx1, Lnx2, Lonp1, Lonp2, Lonrf1, Lonrf2, Lonrf3, Lox, Loxl1, Loxl3, Loxl4, Lpar1, Lpar2, Lpar3, Lpar5, Lpar6, Lpcat1, Lpcat2, Lpcat3,
Lpcat4, Lpgat1, Lpin1, Lpin2, Lpin3, Lpl, Lpo, Lpp, Lpxn, Lrat, Lratd1, Lratd2, Lrba, Lrch1, Lrch2, Lrch3, Lrch4, Lrcol1, Lrfn1, Lrfn2, Lrfn3, Lrfn4, Lrfn5, Lrg1, Lrguk,
Lrif1, Lrig1, Lrig2, Lrig3, Lrmda, Lrp1, Lrp10, Lrp11, Lrp12, Lrp1b, Lrp2, Lrp2bp, Lrp3, Lrp4, Lrp5, Lrp6, Lrp8, Lrpap1, Lrpprc, Lrr1, Lrrc1, Lrrc10, Lrrc10b, Lrrc14, Lrrc14b,
Lrrc15, Lrrc17, Lrrc18, Lrrc2, Lrrc20, Lrrc23, Lrrc24, Lrrc25, Lrrc27, Lrrc28, Lrrc3, Lrrc30, Lrrc31, Lrrc32, Lrrc34, Lrrc36, Lrrc38, Lrrc39, Lrrc3b, Lrrc3c, Lrrc4, Lrrc40, Lrrc41, Lrrc42, Lrrc45,
Lrrc46, Lrrc47, Lrrc49, Lrrc4b, Lrrc4c, Lrrc51, Lrrc52, Lrrc56, Lrrc57, Lrrc58, Lrrc59, Lrrc61, Lrrc63, Lrrc66, Lrrc7, Lrrc71, Lrrc72, Lrrc73, Lrrc74b, Lrrc75a, Lrrc75b, Lrrc8a, Lrrc8b, Lrrc8c, Lrrc8d,
Lrrc9, Lrrcc1, Lrrfip1, Lrrfip2, Lrriq1, Lrriq3, Lrriq4, Lrrk1, Lrrk2, Lrrn1, Lrrn2, Lrrn4, Lrrn4cl, Lrrtm1, Lrrtm2, Lrrtm3, Lrsam1, Lrtm1, Lrtm2, Lrwd1, Lsamp, Lsg1, Lsm1, Lsm10, Lsm11,
Lsm12, Lsm14a, Lsm14b, Lsm2, Lsm3, Lsm4, Lsm5, Lsm6, Lsm7, Lsm8, Lsmem1, Lsp1, Lsr, Lss, Lst1, Lta, Lta4h, Ltb, Ltb4r1, Ltbp1, Ltbp2, Ltbp4, Ltbr, Ltc4s, Ltf,
Ltk, Ltn1, LTO1, Ltv1, Luc7l, Luc7l2, Luc7l3, Lurap1, Lurap1l, Luzp1, Luzp2, Lxn, Ly6a, Ly6c2, Ly6d, Ly6e, Ly6g5b, Ly6g6c, Ly6g6d, Ly6g6e, Ly6g6f, Ly6h, Ly6k, Ly6m, Ly75,
Ly86, Ly9, Ly96, Lyar, Lyl1, Lyn, Lynx1, Lypd1, Lypd4, Lypd5, Lypd6b, Lypd8l, Lypd9, Lypla1, Lypla2, Lyplal1, Lyrm1, Lyrm2, Lyrm4, Lyrm7, Lyrm9, Lyset, Lysmd1, Lysmd2, Lysmd3,
Lysmd4, Lyst, Lyve1, Lyz2, Lyz3, Lyzl4, Lyzl6, Lzic, Lztfl1, Lztr1, Lzts1, Lzts2, Lzts3, M1ap, M6pr, Mab21l1, Mab21l2, Mab21l3, Macf1, Macir, Maco1, Macrod1, Macrod2, Macroh2a1, Macroh2a2,
Mad1l1, Mad2l1, Mad2l1bp, Mad2l2, Madcam1, Madd, Maea, Maf, Maf1, Mafa, Mafb, Maff, Mafg, Mafk, Mag, Mageb16, Mageb3, Maged1, Maged2, Magee1, Magee2, Mageh1, Magel2, Magi1, Magi2,
Magi3, Magoh, Magohb, Magt1, Maip1, Mak, Mak16, Mal, Mall, Malsu1, Malt1, Mamdc2, Mamdc4, Maml1, Maml2, Maml3, Mamld1, Mamstr, Man1a, Man1a2, Man1b1, Man1c1, Man2a1, Man2a2, Man2b1,
Man2b2, Man2c1, Manba, Manbal, Manea, Maneal, Manf, Mansc1, Mansc4, Maoa, Map10, Map1a, Map1b, Map1lc3a, Map1lc3b, Map1s, Map2, Map2k1, Map2k2, Map2k3, Map2k4, Map2k5, Map2k6, Map2k7, Map3k1,
Map3k10, Map3k11, Map3k12, Map3k14, Map3k19, Map3k2, Map3k20, Map3k21, Map3k3, Map3k4, Map3k5, Map3k6, Map3k7, Map3k7cl, Map3k8, Map3k9, Map4, Map4k1, Map4k2, Map4k3, Map4k4, Map4k5, Map6, Map6d1, Map7,
Map7d1, Map9, Mapda, Mapk1, Mapk10, Mapk11, Mapk12, Mapk13, Mapk14, Mapk15, Mapk1ip1, Mapk1ip1l, Mapk3, Mapk4, Mapk6, Mapk7, Mapk8, Mapk8ip1, Mapk8ip2, Mapk8ip3, Mapk9, Mapkap1, Mapkapk2, Mapkapk3, Mapkapk5,
Mapkbp1, Mapre1, Mapre2, Mapre3, Mapt, Marchf1, Marchf10, Marchf11, Marchf2, Marchf3, Marchf4, Marchf5, Marchf6, Marchf7, Marchf8, Marchf9, Marcks, Marcksl1, Marco, Marf1, Mark1, Mark2, Mark3, Mark4, Mars1,
Mars2, Marveld1, Marveld3, Mas1, Maskbp3, Masp1, Mast1, Mast2, Mast3, Mast4, Mastl, Mat1a, Mat2a, Mat2b, Matcap1, Matk, Matn1, Matn2, Matn3, Matr3, Mau2, Mavs, Max, Mb, Mb21d2,
Mbd2, Mbd3, Mbd4, Mbd5, Mbd6, Mbip, Mblac1, Mblac2, Mbnl1, Mbnl2, Mbnl3, Mboat1, Mboat2, Mboat7, Mbp, Mbtd1, Mbtps1, Mbtps2, Mc1r, Mc2r, Mc3r, Mc4r, Mc5r, Mcam, Mcat,
Mcc, Mccc1, Mccc2, Mcee, Mcemp1, Mcf2, Mcf2l, Mcfd2, Mchr1, Mcidas, Mcl1, Mcm10, Mcm2, Mcm3, Mcm3ap, Mcm4, Mcm6, Mcm7, Mcm8, Mcmbp, Mcmdc2, Mcoln1, Mcoln2, Mcoln3, Mcph1,
Mcpt1, Mcpt2, Mcpt4, Mcrip1, Mcrip2, Mcrs1, Mctp1, Mctp2, Mcts1, Mcts2, Mcu, Mcub, Mcur1, Mdc1, Mdfi, Mdfic, Mdga1, Mdga2, Mdh1, Mdh1b, Mdh2, Mdk, Mdm2, Mdm4, Mdn1,
Mdp1, Me1, Me2, Me3, Mea1, Meaf6, Meak7, Mecom, Mecp2, Mecr, Med1, Med10, Med11, Med12, Med12l, Med13, Med13l, Med14, Med15, Med16, Med17, Med18, Med19, Med20, Med21,
Med22, Med24, Med25, Med26, Med27, Med28, Med29, Med30, Med31, Med4, Med6, Med7, Med8, Med9, Medag, Mef2a, Mef2b, Mef2c, Mef2d, Mefv, Megf10, Megf11, Megf6, Megf8, Megf9,
Mei1, Mei4, Meig1, Meiob, Meioc, Meiosin, Meis1, Meis2, Meis3, Melk, Memo1, Men1, Meox1, Mepce, Mertk, Mesd, Mesp2, Mest, Met, Metap1, Metap1d, Metap2, Metrn, Metrnl, Mettl1,
Mettl13, Mettl14, Mettl15, Mettl16, Mettl17, Mettl18, Mettl2, Mettl21a, Mettl21c, Mettl21e, Mettl22, Mettl23, Mettl24, Mettl25, Mettl25b, Mettl26, Mettl27, Mettl28, Mettl3, Mettl4, Mettl5, Mettl6, Mettl8, Mettl9, Mex3a,
Mex3b, Mex3c, Mex3d, Mfap1a, Mfap1b, Mfap2, Mfap3, Mfap3l, Mfap4, Mfap5, Mff, Mfge8, Mfhas1, Mfn1, Mfn2, Mfng, Mfsd1, Mfsd11, Mfsd12, Mfsd2a, Mfsd2b, Mfsd6, Mfsd6l, Mfsd8, Mga,
Mgam, Mgarp, Mgat1, Mgat2, Mgat3, Mgat4a, Mgat4b, Mgat4c, Mgat4e, Mgat4f, Mgat5, Mgat5b, Mgl2, Mgll, Mgme1, Mgmt, Mgp, Mgrn1, Mgst1, Mgst2, Mgst3, Mia2, Mia3, Mib1, Mib2,
Mical1, Mical2, Micall1, Micall2, Micos10, Micos13, Micu1, Micu2, Micu3, Mid1, Mid1ip1, Mid2, Mideas, Midn, Mief1, Mief2, Mien1, Mier1, Mier2, Mier3, Mif, Mif4gd, Miga1, Miga2, Miip,
Milr1, Mims1, Mims2, Minar1, Minar2, Mindy1, Mindy2, Mindy3, Mindy4, Mink1, Minpp1, Mios, Mipep, Mipol1, Mis12, Mis18a, Mis18bp1, Misfa, Misp, Misp3, Mitd1, Mitf, Mix23, Mixl1, Mki67,
Mkks, Mkln1, Mknk1, Mknk2, Mkrn1, Mkrn2, Mkrn3, Mks1, Mkx, Mlana, Mlec, Mlf1, Mlf2, Mlh1, Mlh3, Mlip, Mlkl, Mllt1, Mllt10, Mllt11, Mllt3, Mllt6, Mlph, Mlst8, Mlx,
Mlxip, Mlxipl, Mlycd, Mmaa, Mmab, Mmachc, Mmadhc, Mmd, Mme, Mmel1, Mmgt1, Mmgt2, Mmp10, Mmp11, Mmp12, Mmp13, Mmp14, Mmp15, Mmp16, Mmp17, Mmp19, Mmp1a, Mmp2, Mmp21, Mmp23,
Mmp24, Mmp25, Mmp27, Mmp28, Mmp8, Mmp9, Mmrn2, Mms19, Mms22l, Mmut, Mn1, Mnat1, Mnd1, Mndal, Mnmip1, Mns1, Mnt, Mnx1, Moap1, Mob1a, Mob1b, Mob2, Mob3a, Mob3b, Mob3c,
Mob4, Mobp, Mocos, Mocs1, Mocs2, Mocs3, Mog, Mogat1, Mogat2, Mogs, Mok, Mon1a, Mon1b, Mon2, Morc1, Morc2a, Morc2b, Morc3, Morc4, Morf4l1, Morf4l2, Morn1, Morn2, Morn3, Morn4,
Morn5, Mosmo, Mospd1, Mospd2, Mospd3, Mov10, Mov10l1, Moxd1, Mpc1, Mpc2, Mpdu1, Mpdz, Mpg, Mphosph10, Mphosph6, Mphosph8, Mphosph9, Mpi, Mpl, Mplkip, Mpnd, Mpo, Mpp1, Mpp2, Mpp3,
Mpp4, Mpp7, Mppe1, Mpped1, Mpped2, Mprip, Mpst, Mpv17, Mpv17l, Mpv17l2, Mpz, Mpzl1, Mpzl2, Mpzl3, Mr1, Mrap, Mrap2, Mras, Mrc1, Mrc2, Mre11a, Mreg, Mrfap1, Mrgbp, Mrgpra3,
Mrgpra6, Mrgpra9, Mrgprd, Mrgpre, Mrgprf, Mrgprg, Mri1, Mrln, Mrm1, Mrm2, Mrm3, Mrnip, Mro, Mroh1, Mroh2a, Mroh3, Mroh4, Mroh5, Mroh6, Mroh7, Mroh8, Mrpl1, Mrpl10, Mrpl11, Mrpl12,
Mrpl13, Mrpl14, Mrpl15, Mrpl16, Mrpl17, Mrpl18, Mrpl19, Mrpl2, Mrpl20, Mrpl21, Mrpl22, Mrpl23, Mrpl24, Mrpl27, Mrpl28, Mrpl3, Mrpl30, Mrpl32, Mrpl33, Mrpl34, Mrpl35, Mrpl36, Mrpl37, Mrpl38, Mrpl39,
Mrpl4, Mrpl40, Mrpl41, Mrpl42, Mrpl43, Mrpl44, Mrpl45, Mrpl46, Mrpl47, Mrpl48, Mrpl49, Mrpl50, Mrpl51, Mrpl52, Mrpl53, Mrpl54, Mrpl55, Mrpl57, Mrpl58, Mrpl9, Mrps10, Mrps11, Mrps12, Mrps14, Mrps15,
Mrps16, Mrps17, Mrps18a, Mrps18b, Mrps18c, Mrps2, Mrps21, Mrps22, Mrps23, Mrps24, Mrps25, Mrps26, Mrps27, Mrps28, Mrps30, Mrps31, Mrps33, Mrps34, Mrps35, Mrps5, Mrps6, Mrps7, Mrps9, Mrrf, Mrs2,
Mrtfa, Mrtfb, Mrto4, Ms4a1, Ms4a10, Ms4a12, Ms4a13, Ms4a14, Ms4a2, Ms4a3, Ms4a4a, Ms4a4b, Ms4a4c, Ms4a4d, Ms4a6b, Ms4a6c, Ms4a6d, Ms4a7, Ms4a8a, Msantd1, Msantd2, Msantd3, Msantd4, Msc, Msh2,
Msh3, Msh4, Msh5, Msh6, Msi1, Msi2, Msl1, Msl2, Msl3, Msl3l2, Msln, Mslnl, Msmo1, Msmp, Msn, Msr1, Msra, Msrb1, Msrb2, Msrb3, Mst1, Mst1r, Msto1, Msx1, Mt-Cyb,
Mt1, Mt2, Mt3, Mt4, Mta1, Mta2, Mta3, Mtap, Mtarc1, Mtarc2, Mtbp, Mtch1, Mtch2, Mtcl1, Mtcl2, Mtcl3, Mtco1, Mtco2, Mtcp1, Mtdh, Mterf1a, Mterf2, Mterf3, Mterf4, Mtf1,
Mtf2, Mtfmt, Mtfp1, Mtfr1, Mtfr1l, Mtfr2, Mtg1, Mtg2, Mthfd1, Mthfd1l, Mthfd2l, Mthfr, Mthfs, Mthfsd, Mthfsl, Mtif2, Mtif3, Mtln, Mtm1, Mtmr1, Mtmr10, Mtmr11, Mtmr12, Mtmr14, Mtmr2,
Mtmr3, Mtmr4, Mtmr6, Mtmr7, Mtmr9, Mtnap1, Mtnd1, Mtnd2, Mtnd3, Mtnd4, Mtnd4l, Mtnd5, Mtnd6, Mtnr1a, Mto1, Mtor, Mtpap, Mtpn, Mtr, Mtres1, Mtrex, Mtrf1, Mtrf1l, Mtrr, Mtss1,
Mtss2, Mttp, Mturn, Mtus1, Mtus2, Mtx1, Mtx2, Mtx3, Muc1, Muc13, Muc2, Muc20, Muc21, Muc4, Muc5b, Muc6, Mul1, Mup3, Mus81, Mustn1, Mutyh, Mvb12a, Mvb12b, Mvd, Mvk,
Mvp, Mx1, Mx2, Mxd1, Mxd3, Mxd4, Mxi1, Mxra7, Mxra8, Myadm, Myadml2, Myb, Mybbp1a, Mybl2, Mybpc1, Mybpc2, Mybpc3, Mybph, Mybphl, Myc, Mycbp, Mycbp2, Mycbpap, Mycl, Mycn,
Mycs, Myct1, Myd88, Mydgf, Myef2, Myg1, Myh10, Myh11, Myh13, Myh14, Myh2, Myh3, Myh6, Myh7, Myh7b, Myh9, Myl1, Myl12a, Myl12b, Myl2, Myl3, Myl4, Myl6, Myl6b, Myl9,
Mylip, Mylk, Mylk3, Mylk4, Mylpf, Mymk, Mymx, Mynn, Myo10, Myo15a, Myo15b, Myo18a, Myo18b, Myo19, Myo1b, Myo1c, Myo1d, Myo1e, Myo1f, Myo1g, Myo1h, Myo5a, Myo5b, Myo6, Myo7a,
Myo9a, Myo9b, Myocd, Myod1, Myof, Myog, Myom1, Myom2, Myom3, Myorg, Myoz1, Myoz2, Myoz3, Mypn, Mypop, Myrf, Myrip, Mysm1, Myt1, Myt1l, Myzap, Mzf1, Mzt1, Mzt2, N4bp1,
N4bp2, N4bp2l1, N4bp2l2, N4bp3, Naa10, Naa12, Naa15, Naa16, Naa20, Naa25, Naa30, Naa35, Naa38, Naa40, Naa50, Naa60, Naa80, Naaa, Naalad2, Naaladl1, Nab1, Nab2, Nabp1, Nabp2, Naca,
Nacad, Nacc1, Nacc2, Nadk, Nadk2, Nadsyn1, Nae1, Naf1, Naga, Nagk, Naglu, Nagpa, Nags, Naif1, Naip2, Naip5, Naip6, Nalcn, Nalf1, Nalf2, Nampt, Nanog, Nanos1, Nanos2, Nanos3,
Nanp, Nans, Nap1l1, Nap1l2, Nap1l4, Nap1l5, Napa, Napb, Napepld, Napg, Naprt, Napsa, Narf, Nars1, Nars2, Nasp, Nat10, Nat2, Nat8f1, Nat8f4, Nat9, Natd1, Nav1, Nav2, Nav3,
Naxd, Naxe, Nbas, Nbdy, Nbea, Nbeal1, Nbeal2, Nbl1, Nbn, Nbr1, Ncald, Ncam1, Ncam2, Ncan, Ncapd2, Ncapg, Ncapg2, Ncaph, Ncaph2, Ncbp1, Ncbp2, Ncbp2as2, Ncbp3, Nccrp1, Ncdn,
Nceh1, Ncf1, Ncf2, Ncf4, Nck1, Nck2, Nckap1, Nckap1l, Nckap5, Nckap5l, Nckipsd, Ncln, Ncmap, Ncoa1, Ncoa2, Ncoa4, Ncoa5, Ncoa6, Ncoa7, Ncor2, Ncs1, Ncstn, Ndc1, Ndc80, Nde1,
Ndel1, Ndfip1, Ndfip2, Ndn, Ndnf, Ndor1, Ndrg1, Ndrg2, Ndrg3, Ndrg4, Ndst1, Ndst2, Ndst3, Ndufa1, Ndufa10, Ndufa11, Ndufa12, Ndufa13, Ndufa2, Ndufa3, Ndufa5, Ndufa6, Ndufa7, Ndufa8, Ndufa9,
Ndufab1, Ndufaf1, Ndufaf2, Ndufaf3, Ndufaf4, Ndufaf5, Ndufaf6, Ndufaf7, Ndufaf8, Ndufb10, Ndufb11, Ndufb11b, Ndufb2, Ndufb3, Ndufb4, Ndufb5, Ndufb6, Ndufb7, Ndufb8, Ndufb9, Ndufc1, Ndufc2, Ndufs1, Ndufs2, Ndufs3,
Ndufs4, Ndufs5, Ndufs6, Ndufs7, Ndufs8, Ndufv1, Ndufv2, Ndufv3, Neb, Nebl, Necab1, Necab2, Necab3, Necap1, Necap2, Nectin1, Nectin2, Nectin3, Nectin4, Nedd1, Nedd4, Nedd4l, Nedd8, Nedd9, Nefh,
Nefl, Nefm, Negr1, Neil1, Neil2, Neil3, Nek1, Nek10, Nek11, Nek2, Nek3, Nek4, Nek5, Nek6, Nek7, Nek8, Nek9, Nelfa, Nelfb, Nelfcd, Nelfe, Nell2, Nemf, Nemp1, Nemp2,
Nenf, Nepn, Nes, Net1, Neto1, Neu1, Neu2, Neu3, Neurl1a, Neurl1b, Neurl2, Neurl3, Neurl4, Neurod1, Neurod4, Neurog1, Neurog3, Nexmif, Nexn, Nf1, Nf2, Nfam1, Nfasc, Nfat5, Nfatc2,
Nfatc2ip, Nfatc3, Nfatc4, Nfe2l1, Nfe2l2, Nfe2l3, Nfia, Nfib, Nfic, Nfil3, Nfix, Nfkb1, Nfkb2, Nfkbia, Nfkbib, Nfkbid, Nfkbie, Nfkbil1, Nfkbiz, Nfrkb, Nfs1, Nfu1, Nfx1, Nfxl1, Nfya,
Nfyb, Nfyc, Ngb, Ngdn, Ngef, Ngly1, Ngrn, Nhej1, Nherf1, Nherf2, Nhlh2, Nhlrc1, Nhlrc2, Nhlrc3, Nhp2, Nhs, Nhsl1, Nhsl2, Niban1, Niban2, Niban3, Nicn1, Nicol1, Nid2, Nif3l1,
Nifk, Nim1k, Nin, Ninj1, Ninj2, Ninl, Nip7, Nipa2, Nipal1, Nipal2, Nipal3, Nipal4, Nipbl, Nipsnap1, Nipsnap2, Nipsnap3a, Nipsnap3b, Nisch, Nit1, Nit2, Nkain1, Nkain2, Nkain3, Nkain4, Nkap,
Nkapd1, Nkapl, Nkd1, Nkd2, Nkg7, Nkiras1, Nkiras2, Nkpd1, Nkrf, Nktr, Nkx1-1, Nkx1-2, Nkx2-1, Nkx2-2, Nkx3-1, Nkx3-2, Nkx6-1, Nle1, Nlgn1, Nlgn2, Nlgn3, Nlk, Nln, Nlrc3, Nlrc4,
Nlrp10, Nlrp12, Nlrp1a, Nlrp1b, Nlrp3, Nlrp9b, Nlrx1, Nmb, Nmbr, Nmd3, Nme1, Nme2, Nme3, Nme4, Nme5, Nme6, Nme7, Nme8, Nme9, Nmi, Nmnat1, Nmnat2, Nmnat3, Nmral1, Nmrk1,
Nmrk2, Nms, Nmt1, Nmt2, Nmu, Nnat, Nnmt, Nnt, Noa1, Noazfp, Nob1, Nobox, Noc2l, Noc3l, Noc4l, Noct, Nod1, Nod2, Nodal, Nog, Nol10, Nol11, Nol12, Nol3, Nol4,
Nol4l, Nol6, Nol7, Nol8, Nol9, Nolc1, Nom1, Nomo1, Nono, Nop10, Nop14, Nop16, Nop2, Nop53, Nop56, Nop58, Nop9, Nopchap1, Nos1, Nos1ap, Nos2, Nos3, Nosip, Nostrin, Notch1,
Notch4, Noto, Notum, Nova1, Nova2, Nox1, Nox3, Nox4, Noxa1, Noxo1, Noxred1, Npas2, Npas4, Npat, Npb, Npc1, Npc2, Npcd, Npdc1, Npepl1, Npepps, Npff, Nphp1, Nphp3, Nphp4,
Nphs1, Npl, Nploc4, Npm1, Npm3, Npnt, Nppa, Nppb, Nppc, Npr1, Npr2, Nprl2, Nprl3, Nptn, Nptx1, Nptx2, Nptxr, Npy, Npy1r, Nqo1, Nqo2, Nr0b1, Nr0b2, Nr1d1, Nr1d2,
Nr1h2, Nr1h3, Nr1h4, Nr1h5, Nr1i2, Nr2c1, Nr2c2, Nr2c2ap, Nr2e1, Nr2f1, Nr2f2, Nr2f6, Nr3c2, Nr4a1, Nr4a2, Nr4a3, Nr5a2, Nr6a1, Nradd, Nrap, Nrarp, Nras, Nrbf2, Nrbp1, Nrbp2,
Nrdc, Nrde2, Nrep, Nrf1, Nrg1, Nrg2, Nrg3, Nrg4, Nrgn, Nrip1, Nrip2, Nrip3, Nrm, Nrn1, Nrn1l, Nrp1, Nrp2, Nrros, Nrsn1, Nrsn2, Nrtn, Nrxn1, Nrxn2, Nrxn3, Nsa2,
Nscme3l, Nsd1, Nsd2, Nsd3, Nsdhl, Nsf, Nsfl1c, Nsg1, Nsg2, Nsl1, Nsmaf, Nsmce1, Nsmce2, Nsmce3, Nsmce4a, Nsmf, Nsrp1, Nsun2, Nsun3, Nsun4, Nsun5, Nsun6, Nsun7, Nt5c, Nt5c2,
Nt5c3, Nt5c3b, Nt5dc1, Nt5dc2, Nt5dc3, Nt5e, Nt5m, Ntan1, Ntaq1, Ntf3, Nthl1, Ntm, Ntmt1, Ntn1, Ntn3, Ntn4, Ntn5, Ntng2, Ntpcr, Ntrk1, Ntrk2, Ntrk3, Ntsr2, Nuak1, Nuak2,
Nub1, Nubp1, Nubp2, Nubpl, Nucb1, Nucb2, Nucks1, Nucleolin, Nudc, Nudcd1, Nudcd2, Nudcd3, Nudt1, Nudt12, Nudt13, Nudt14, Nudt16, Nudt16l1, Nudt17, Nudt18, Nudt19, Nudt2, Nudt21, Nudt22, Nudt3,
Nudt4, Nudt5, Nudt6, Nudt7, Nudt8, Nudt9, Nuf2, Nufip1, Nufip2, Nuggc, Numa1, Numb, Numbl, Nup107, Nup133, Nup153, Nup155, Nup160, Nup188, Nup205, Nup210, Nup214, Nup35, Nup37, Nup42,
Nup43, Nup50, Nup54, Nup58, Nup62cl, Nup85, Nup88, Nup93, Nupr1, Nupr2, Nus1, Nusap1, Nutf2, Nutm1, Nvl, Nwd1, Nwd2, Nxf1, Nxn, Nxnl1, Nxnl2, Nxpe2, Nxpe3, Nxpe4, Nxpe5,
Nxph1, Nxph2, Nxph3, Nxph4, Nxt1, Nxt2, Nyap1, Nyap2, Nynrin, Oacyl, Oaf, Oard1, Oas1a, Oas1b, Oas1c, Oas1f, Oas1g, Oas2, Oas3, Oasl1, Oasl2, Oat, Oaz1, Oaz2, Obi1,
Obp2a, Obscn, Obsl1, Ocel1, Ociad1, Ociad2, Ocln, Ocm, Ocrl, Ocstamp, Odad1, Odad2, Odad3, Odad4, Odc1, Odf1, Odf2, Odf2l, Odf4, Odr4, Ofd1, Oga, Ogdh, Ogdhl, Ogfod1,
Ogfod2, Ogfod3, Ogfr, Ogfrl1, Ogg1, Ogn, Ogt, Oip5, Oit3, Ola1, Olah, Olfm1, Olfm3, Olfm4, Olfml1, Olfml2a, Olfml2b, Olfml3, Olig1, Olig2, Olig3, Olr1, Oma1, Omd, Omg,
Onecut1, Onecut2, Onecut3, Oosp1, Opa1, Opa3, Opcml, Ophn1, Oplah, Opn3, Opn5, Oprd1, Oprl1, Optc, Optn, Or10aa1, Or10aa3, Or10ag54, Or10ak16, Or10ak9, Or10d1c, Or10d3, Or10g1b, Or10g7, Or10v9,
Or11a4, Or11h4, Or11h7, Or11i1, Or12j3, Or13c7, Or14a259, Or14c43, Or14j9, Or1e1c, Or1j11, Or1j14, Or1j17, Or1n1b, Or1r1, Or2a20, Or2a25, Or2ab1, Or2ag2b, Or2at4, Or2av9, Or2b11, Or2d2b, Or2d36, Or2d3b,
Or2l13b, Or2n1c, Or2t46, Or2t47, Or2t49, Or2v1, Or2v2, Or2w6, Or2y11, Or2y17, Or2z8, Or4a27, Or4c10, Or4c100, Or4c120, Or4c126, Or4c127, Or4c29, Or4c58, Or4c99, Or4d1, Or4d2, Or4e2, Or4f15, Or4n4,
Or4z4, Or51a10, Or51a5, Or51a8, Or51e2, Or51h5, Or51h7, Or51r1, Or52ab2, Or52b3, Or52e3, Or52e5, Or52m2, Or52n4, Or52z12, Or5ac19, Or5af1, Or5ak23, Or5ar1, Or5b113, Or5b98, Or5d16, Or5h17, Or5m11b, Or5p50,
Or5p51, Or5p68, Or5t9, Or5v1, Or5w13, Or5w15, Or6c38, Or6d12, Or6k4, Or6p1, Or7g33, Or8b12b, Or8b42, Or8u8, Or9g8, Or9s15, Orai1, Orai2, Orai3, Orc1, Orc2, Orc3, Orc4, Orc5, Orc6,
Orm1, Orm2, Orm3, Ormdl1, Ormdl2, Ormdl3, Os9, Osbp, Osbp2, Osbpl10, Osbpl11, Osbpl1a, Osbpl2, Osbpl3, Osbpl5, Osbpl6, Osbpl7, Osbpl8, Osbpl9, Oscar, Oscp1, Oser1, Osgep, Osgepl1, Osgin1,
Osgin2, Osm, Osmr, Osr2, Ost4, Ostc, Ostf1, Ostm1, Otc, Otoa, Otof, Otol1, Otop1, Otop2, Otop3, Otos, Otub1, Otub2, Otud1, Otud3, Otud4, Otud5, Otud6b, Otud7a, Otud7b,
Otulin, Otulinl, Otx1, Ovca2, Ovgp1, Ovol1, Ovol2, Oxa1l, Oxct1, Oxct2a, Oxct2b, Oxld1, Oxnad1, Oxr1, Oxsm, Oxsr1, P2rx1, P2rx2, P2rx3, P2rx4, P2rx5, P2rx6, P2rx7, P2ry1, P2ry10,
P2ry10b, P2ry12, P2ry13, P2ry14, P2ry2, P2ry6, P3h1, P3h2, P3h3, P3h4, P4ha1, P4ha2, P4ha3, P4hb, P4htm, Pa2g4, Pabir1, Pabir2, Pabpc1, Pabpc1l, Pabpc4, Pabpc5, Pabpn1, Pabpn1l, Pacc1,
Pacrg, Pacrgl, Pacs1, Pacs2, Pacsin1, Pacsin2, Pacsin3, Padi2, Padi3, Padi4, Padi6, Paf1, Pafah1b1, Pafah1b2, Pafah1b3, Pafah2, Pag1, Pagr1a, Pagr1b, Pah, Paics, Paip1, Paip2, Paip2b, Pak1,
Pak1ip1, Pak2, Pak3, Pak4, Pak5, Pak6, Pakap, Palb2, Pald1, Palld, Palm, Palm3, Palmd, Pals1, Pals2, Pam, Pam16, Pamr1, Pan2, Pan3, Pank1, Pank2, Pank3, Pank4, Panx1,
Panx2, Panx3, Paox, Papln, Papola, Papolb, Papolg, Pappa2, Papss1, Papss2, Paqr3, Paqr4, Paqr5, Paqr6, Paqr7, Paqr8, Paqr9, Pard3, Pard3b, Pard6a, Pard6b, Pard6g, Parg, Park7, Parl
